# regulation of skeletal muscle cell proliferation

Organism: Canis lupus familiaris
Source: Gene Ontology annotations
Aspect: biological process
Evidence codes: IEA electronic annotation

Any process that modulates the frequency, rate or extent of skeletal muscle cell proliferation.

Genes annotated directly (2):
- ANHX (anomalous homeobox): involved in, IEA
- SIX1 (SIX homeobox 1): involved in, IEA

Further genes annotated to more specific terms (8):
- A0A8I3Q4R3
- MYOG (myogenin)
- AKIRIN1 (akirin 1)
- CFLAR (CASP8 and FADD like apoptosis regulator)
- PPARD (peroxisome proliferator activated receptor delta)
- ANGPT1 (angiopoietin 1)
- EPHB1 (EPH receptor B1)
- MSTN (myostatin)

Identifier: GO:0014857
Parent terms: is a regulation of cell population proliferation
Regulates: regulates skeletal muscle cell proliferation
Child terms with annotated genes: regulation of skeletal muscle satellite cell proliferation (8); negative regulation of skeletal muscle cell proliferation (4)
